ESR1 (estrogen receptor 1) (part 4 of 6)
Homo sapiens, TFLink, small- and large-scale evidence

Targets, continued:
BRI3, SP8, CLMP, CD274, PHF14, EPHA3, APOA4, CTSS, IRAK1BP1, NIBAN1, OAT, GALNT18, GPR62, C1R, SNX20, IRAG2, LYSET, ITCH, SLC4A10, AK4, C1QTNF2, ANKRD53, ABCA12, CEP350, PGBD5,
SEC22C, F12, ATAD2B, XPNPEP2, ATP2B4, ALDH18A1, NXN, OR9G1, H4C7, BIN3, CHMP3, TSC22D3, TAF1A, SLC25A18, GNL2, ARF4, ATP6V1D, SNCA, FADS3, MAP7, SLC17A5, COL13A1, PEMT, HS1BP3, NAT14,
PRKAR1A, DDX53, DEPTOR, LIPC, HMGXB4, IGHD3OR15-3B, SERPINA5, IDI1, ZNF398, HSD17B13, HORMAD2, NCOR2, NUP214, PCDHB14, BEX5, S100A16, EPHA4, PDCD5, ACSS3, KCNH4, ARSI, KCNH5, DNAJC21, PRMT8, RUFY4,
HSD17B10, TMEM223, HSPA12A, UBXN2A, FAT1, MCHR1, ZFPM1, COG8, IGSF9, MYO18A, FASTKD1, CCL3L1, LTC4S, PLD3, RBL1, GNL3, GRTP1, ADAD1, TCEA3, C6orf52, BIRC6, CNNM1, PHF7, ACVR1, TAS2R14,
FRRS1L, CDC73, TRGV1, PHLDA2, DIAPH2, PDLIM5, ATP11A, OR2F2, NOS2, COLGALT1, SCML2, GDF10, ARVCF, DDX5, SSH2, KIF20A, PRSS12, ITGB6, LRPPRC, ISG20L2, KCNC2, TRMT6, PYHIN1, PEX7, LIPE,
ADAP1, SCD5, EPSTI1, CEMIP2, SLA, KIF1C, POLM, ZBTB46, MAGEB1, TRBV29-1, PARM1, AKAP7, PEAK1, RBFA, CD86, HMGN2, SLC35B1, FGB, KDM3A, GPR137B, TRAV16, SPMIP9, USP22, KLHL33, CEP152,
ACTA2, RBM26, ZNF19, LURAP1, SULT1A1, ALPL, SOWAHB, KCNMB4, SLC25A1, SUPT5H, ASB3, ZNF721, CBLL2, PIDD1, PALM, MGST3, BMP3, GABPB1, LRRC34, TMEM237, ZNF394, RSPH14, PSMD5, GCLC, SPATA31G1,
DCBLD2, NIBAN3, SH2D6, SLC37A1, SSPOP, NOC3L, ZDHHC20, CD1A, SPP2, RAB3B, LPAR6, UNC93A, ZNF362, ANKRD13C, VPS29, FBRS, DNAJC4, CDC37, HSDL2, SIRAL2, SEBOX, ARHGAP29, EIF2AK2, PROKR1, ESRRB,
MAPK1IP1L, SLC20A1, FANCD2, ASPM, STK40, SGMS1, SOX18, ALAS2, OR6B1, ACSL4, PECR, TTC29, HOXB5, CABP7, LRRC25, TMEM17, CDK5R2, ADAT1, TOX, NIPSNAP2, GLIPR1L1, SMIM26, GUSB, SPRR2A, LRRC23,
GATA5, RPP30, SLC7A9, PSMD10, ZNF679, DCANP1, CCL1, PNLIPRP1, ZCCHC17, INVS, NOB1, FAM186A, INTS11, SERTM1, GPR137C, MB, SERPINB7, WSCD1, NEK7, FAM240A, CPSF1, ANK1, TLCD4, RGS7BP, RAP2B,
MRPL16, MSANTD3, EMP1, ZIC1, PAXIP1, CD209, DNASE1, LSM11, RALGPS1, EFNA1, C14orf132, VASN, CNDP1, KRTAP20-2, TMPRSS6, ATOH8, TMCC1, CACNA1C, SYCE2, NKX3-2, SRRM4, ZNF14, TNC, TJP3, CAT,
SIPA1L2, PCGF1, CAPRIN1, FLNB, SMIM36, ZNF185, IL36A, TNFSF18, ELAVL3, FAM219B, ZNF566, SERPINB8, PFKM, SDAD1, OTX2, AMPD2, PRPF18, SSU72, MYF5, GP1BB, MVD, SDR16C5, TRAV34, DKC1, RABGEF1,
ZNF668, NTSR1, ARHGDIG, SEC14L2, NLGN4X, NIPBL, DUSP15, CASR, POLR3K, CCDC93, RAB21, NXPH4, TRAJ28, PADI2, GALC, ZSCAN32, PPOX, SIK2, IQSEC3, FMO4, DYNLT1, STARD9, SLC30A5, EXD3, HSPA6,
LRRC28, TIMM17B, NOL4L, RASD2, GPR135, CYB561A3, RASA4, CFAP69, GRAPL, CSMD3, ZNF516, DEFB123, POLR1G, PLIN3, PDZK1IP1, EHBP1, AIMP1, TBPL1, AKNAD1, CHML, CCDC6, NOD2, NUCB2, SHE, CLCF1,
HK2, FLI1, CD163, CAPNS1, SLC16A5, MYEOV, SPATA2L, ADO, GDF7, TNFRSF19, MIIP, BMERB1, IDNK, COPS8, NELFB, SULT1C2, RAB11A, ZNF627, BICRAL, RINL, EMCN, TMPRSS7, VMA22, PPP4R3B, GCNT2,
ZNF333, RPL7L1, TECTA, MBP, LRRC8A, GREM1, GTF2A2, RFX3, VPS51, UBLCP1, SSX3, TBC1D22B, HOXC10, FA2H, MAPK12, PSEN1, ZCCHC24, SPTY2D1, TAGLN, C10orf90, SHMT1, TRAJ31, BMP2, RNF222, ZNG1B,
MON1A, PPCDC, TRDMT1, NUCKS1, OR4C13, PLS3, GGT6, DIABLO, SPMIP7, DNAJC24, SC5D, DHRS4L2, CP, TMEM59, TRIM36, TAF9, CCDC28A, CLIP4, GZMH, GPR132, SLC39A3, CCNB2, TMEM125, SAXO4, FAM193B,
SPRR5, ME1, KLHL28, ABHD11, TMEM154, ITGBL1, GRPR, TFCP2L1, LGALSL, OR2B11, MAG, TMEM80, CTSF, ZNF761, ARHGAP8, CHD4, ZNF735, FIS1, CRNN, MARCHF1, EAPP, RECQL5, CFAP52, CIMIP4, LYST,
NXPE4, SNRPB2, EFNA2, RNPEPL1, SH2D1A, SPATA33, PATL2, AP4M1, STK38, GSX2, SCN9A, MEOX2, OPRD1, ZFHX2, STRC, EPN2, INO80E, FAM76B, METTL25B, SERPINA12, OR4M1, PSPH, P2RX2, CDKN2C, KLHL30,
TAFA2, NAT16, TIGD6, INO80C, ID3, SLC35G2, TGIF2, HS6ST3, IGLV5-45, COX7B, SRMS, APOL6, PPIL1, KDELR3, CYBC1, ZNF625-ZNF20, SLC12A2, NT5DC1, PAPOLB, CBLN3, ZSCAN5C, IL38, VPS39, PRSS45P, MYOM3,
MT1M, MLLT3, SLC8B1, RAB6B, SAMHD1, KPNA2, CCR5, DDX1, ACSM1, SLC35E2A, CFAP298-TCP10L, ADAMTS8, COG6, RAD54B, ANO8, CYP27B1, RRM1, CDK13, RNF168, DEFA6, NOS3, SERHL2, NTAQ1, RASL10A, GFI1B,
DDR2, MYO5C, BLOC1S2, MRPL37, MSH4, CD37, ELF4, SCUBE3, AOC2, MRPL14, PRMT2, TMEM92, ANXA8L1, FAM241A, IGFBP6, PNPLA8, NAT9, AKR7L, SLC38A9, LOC102724594, DBNDD1, TSPAN17, RERGL, PRR23E, PRR14L,
U2SURP, RAB44, ISG20, TLX1, GOLM1, ZNF286B, GOLT1B, G2E3, ANKRD49, MPHOSPH8, TOPAZ1, TTLL13, ACSM2B, PRPF6, RPL5, ANKRD18B, DRC2, CALCRL, PARP10, BRD8, CLVS1, TTLL2, ACKR5, AMOTL1, LLPH,
ZFP36L2, OR2A2, CLK4, IGLJ3, SRRM2, NRBP1, CD244, CDH16, STAT4, RIF1, CCDC91, IFIT3, SMPD2, RBM27, TRAV8-6, ATP9B, SEMA3F, EMC4, MEDAG, MT1E, SLC35E3, ABI3, INF2, DRC11L, PURA,
EHD4, CD300LG, ESM1, FKBP9, TSC22D1, ZNF180, SEMA4D, HAP1, KBTBD3, ENTPD4, TNP2, POLD2, DCAF1, IDH1, CYB5R2, PMIS2, IFT52, ADAR, LST1, S100PBP, ABHD14A-ACY1, SYCP1, SMIM1, DDX39B, TRAJ40,
POLR2J, ZNF513, FCER2, POGLUT1, MYOG, DMRT1, CXorf58, NEGR1, GET1, ACP6, PTPRF, FSD2, TNNI1, C1QTNF3, RPA3, PUM1, CCDC159, TROAP, HOXD3, ZFP41, NFU1, ANKS3, SLC25A3, LEPROTL1, OR4B1,
PRNP, TRIM16, TMEM235, H2BW2, IGLV2-11, GRID2IP, RPL7A, IFI27L2, PAN3, CMTR1, OR8B2, N4BP2L1, ATOX1, C11orf65, FJX1, ZAP70, CELA2B, PSMG3, GNB3, MST1, ITGB7, PDGFRL, ERICH1, COLEC11, RNF19A,
NXPH3, TPRG1, DIO3, CIMAP1C, TEX14, GIMD1, DPM2, DACH2, MXD4, HOXB8, KRTAP1-1, SLC2A8, TDG, DUOX1, SNAI3, TMPPE, ACAN, FAAP24, LRRC31, ARFGAP3, TM4SF4, AKNA, OXER1, KIR3DX1, FAM133B,
AGTRAP, NEDD1, TNS3, CHSY3, RCN3, IMPG2, PRPF4, CD79A, RNFT2, G6PC2, TXNDC17, H2BC13, WDCP, IGLV4-60, IFITM10, MAD2L1BP, SLC5A2, ZGLP1, ATP6V1A, SELL, COX14, IGKV1D-8, AGAP5, PES1, HERC5,
HERC1, TRDJ2, NBPF26, TGFBR3, ITGB1BP2, LRRK1, SLC20A2, LRP12, KRTAP19-2, IL36R, TXNRD3, CTTN, CIMAP1A, MMP16, SHD, SLC35A3, CTNNAL1, GRK5, COQ10A, PHF24, S100A1, TMEM167B, ALG9, CDHR5, KCTD10,
TRUB1, CCL16, PGGT1B, KRT24, GET3, KRT75, H2BW1, NR2F2, MAGEB18, CCZ1, DTWD2, TCF7, ANXA8, MRLN, RGP1, TRPM6, DNM2, GFOD2, OR9Q1, ADAM2, GNG12, PRR30, GRID1, FRMPD4, TFAP2A,
KAZALD1, DCAF4, MAP3K13, CPXM1, SCRN2, LCE3E, HS3ST3B1, SNUPN, MMRN2, FERMT2, STAM2, ADCK1, OCM, ERVV-1, ADGRA3, DDX6, GOLT1A, PRSS55, XCL2, FOXA1, NCR3, PCP4, DGCR6L, TRBV20-1, CLNK,
PGC, ABHD5, RNF5, SDC1, OTUD7B, SMARCA5, SAA4, CPB1, VWA5A, SLC25A26, SYVN1, FASN, COPS4, GABRA4, PRDM11, PREP, SMIM38, MAOB, MPND, PIM2, CACNG2, RALGAPB, NPB, OTP, GHDC,
VASP, NPPA, GSDMA, KLHDC7A, TTC33, ZNF253, ACTL9, AADACL4, VCAN, DHX57, ARHGAP11A, NMNAT3, ZNF729, ADCY6, OR2L8, AP3M2, POLR1C, ARPP19, HEATR5B, ANXA2, MRPL3, GRB7, PLXDC1, TGM2, NCAPH,
SPIDR, RSPO1, DUSP8, ENGASE, FUCA2, FLVCR2, MKS1, ZNF548, PTGIS, GRK4, SLC4A1AP, RGS22, NPLOC4, TRAPPC1, EFTUD2, SHISA5, NDUFS7, REV3L, KEAP1, TCEA2, HSD3B2, DDX23, NATD1, PRSS1, CTSD,
CR1L, DPYS, SHC1, MDH2, FBXO4, BLTP3A, LCE1C, REG4, MZT2B, FABP6, APBA2, WDR91, SLCO1A2, HLCS, ACSM3, TMC4, MUC15, RELT, GATAD2A, ACTR5, BAG1, OGFOD2, STOML1, SUMO3, TBC1D15,
HAS2, KRABD5, POTEH, MAGI1, PEX3, POU4F2, TMEM219, MZT1, MUSK, ACTRT2, SYAP1, GPR153, CDK8, OR4D10, SNPH, CNIH2, FASTKD2, OTUD4, ZMYND12, TMEM59L, TLL2, PARK7, PRAME, ERAP1, C5,
CCND3, WDR35, TMEM128, SLC39A9, DPPA4, WDR88, TMPRSS9, ANKUB1, CAMK2G, MT3, AK3, PSMB9, NR1D2, NPC1L1, NLRP2, IGKJ3, ECPAS, TBK1, MUL1, FAM3A, ANKRD23, PCDHA10, PRKX, AGPAT2, BEND4,
VAMP2, DEXI, CPA4, IGHV3-20, BCL6, CD93, CRYZ, CLTC, PSEN2, HEATR4, AZIN1, VMO1, CNTNAP1, OR5A1, CGB1, LRP2BP, CWC15, XKR7, SPARCL1, ZBTB7A, ACVR1B, SMARCC2, MMD, GJB4, CAVIN4,
KCNAB2, TTC9, PATE1, ANO3, FNDC3A, ANKAR, ZNF723, ANKRD35, AGPS, C17orf78, C11orf96, RPUSD1, PDLIM7, MRAP, NCOA7, KLHL20, RPN2, ASZ1, CEACAM1, WNT10A, RTEL1-TNFRSF6B, CARD9, CHRNA10, GIPC1, EIF4G2,
CCBE1, TFPI2, LRRIQ4, UBAC1, C22orf31, POLQ, PANK1, CCL15-CCL14, LINC03043, FAHD1, DIO2, RAB3D, EDDM13, DIS3, ITPKC, IL2RB, MAN2B1, KRTAP22-2, GRK7, WNT9A, SIGLEC10, TIMD4, ROR1, FKBPL, ZNF335,
SMO, LYNX1-SLURP2, MS4A14, WDR83, NUDT7, CITED1, IFRD2, AUH, NELFE, CCDC17, C3AR1, RASA3, IL23R, IFNG, SNRPB, COL9A1, CHST12, ERCC6L2, NRG4, FNDC5, DEPDC5, L2HGDH, INTS13, YTHDF1, AHI1,
GABRG1, TEX30, EXOC7, GAB4, HOXC9, MTIF3, KLHL36, KIAA1191, NDUFB9, IGKV1-6, TRBV5-5, RBFOX3, PYROXD2, TIA1, ATP1A3, DCTN1, SMAD2, CDK5RAP2, SOX9, TSC22D4, SLC28A2, IL7R, C6orf141, WWC3, TLCD4-RWDD3,
CD44, SCAMP1, RAG2, NTSR2, CCDC127, NMRK1, GPM6B, SLC23A3, TRIM7, IFT54, PIK3C3, EID3, LYRM7, CMC4, FRAT1, SLTM, IGHV3-64D, MTHFD1, FBXO44, COA1, IGLV3-12, RNF32, KRTAP3-2, PRKAR2A, ZC3H7B,
ANKRD30B, MYOM1, SNRPD2, DEPP1, KRT85, RTL10, ADAM11, DUSP26, WDR20, MRPS11, CCDC136, MITD1, MIPEP, DXO, PTTG2, ARL5C, TBC1D10A, PABPN1L, CYRIB, AVP, GPALPP1, TREX2, ZNF140, KLRF2, CD99,
RFPL3S, PERM1, TMED9, BNIP3, KAT5, HPD, KDM5B, CDC42BPB, COX7A2L, KRTAP16-1, LILRA5, SMARCD2, MED11, IL11, RASSF4, EOMES, DCTN4, HIF1AN, C1GALT1C1, TSN, SERPINF1, GPATCH11, METTL18, RMI1, PELO,
LRRFIP1, NPNT, NAE1, MCEE, CYB5D1, NEK4, AKIRIN1, CAPN9, GGCX, OFCC1, ARG1, DLEU1, ZDHHC5, SPIRE1, AMD1, NOTUM, NRSN2, ACOT7, NOX1, OR4K1, KHDC4, OR52R1, AGO1, SPNS1, MYCBP,
SPATC1L, LY96, OCA2, ARMC12, AADACL2, MTAP, CDKN1A, DIP2C-AS1, ANP32B, TOR4A, SLCO2B1, MCOLN3, RETREG1, ITIH3, KHSRP, BAD, STK32C, PSTPIP2, KLRC3, RHOT1, MCFD2, ZNF621, SPINK14, FZD8, TMEM63A,
ZNF319, TLK1, GMCL1, TEKTL1, PAFAH1B1, CIMAP1D, PARP6, DHX34, ABCA2, ADAM18, NSFL1C, ANGPTL4, NCOA2, SKA1, EHF, SLC7A3, CD33, CRTC3, MARCHF7, PTGDS, CLEC14A, NLRP2B, CTXN3, TMEM54, PFDN5,
DGAT2L6, KDELR1, GPR143, UBALD1, ABCF1, CLMN, TBX10, TIMM44, DEFB135, MASTL, VAT1L, PLEKHJ1, SNRPA1, IQANK1, WDR64, GREP1, RDH8, ANKDD1B, PNRC2, ETV7, SLC12A7, NNAT, WDR74, BCL10, IFT56,
SELPLG, CFAP157, PRMT3, PTGER4, BRMS1L, B3GNT3, TFB1M, DLGAP1, ARHGAP18, ATP5IF1, SLFNL1, ZNF33A, NR3C2, SGK1, C3orf18, C6, SLC44A3, COL6A5, FAM162A, PIP5K1B, KRTAP9-3, DAB1, MYL3, PALMD, SMC5,
OR11G2, INPP5B, CTAGE9, TMEM62, TLR5, PCBD2, CCDC73, FAM149A, LARP1, NADK, EIF4E, PTPN12, RELA, RASL11B, HASPIN, CYP4F12, KCTD7, OSBPL8, KRABD4, FAM53A, MLEC, ISLR2, ZNF512B, ABHD13, KCNQ2,
TRAFD1, ZNF600, FUBP1, SAMD10, ALOX15B, NPR1, TBC1D19, MICAL3, RNASE8, SLC9A9, TMEM243, KRCC1, LAMTOR5, ATG3, EAF1, TRBV5-6, MAP3K7CL, GNA12, KCNK12, GLUD1, DUSP19, ASB1, CENPQ, PRKCB, RTCB,
PPP2R2D, SATB2, POLI, NAGPA, OOSP3, TAS2R5, ZNF417, KRT25, ATF7-NPFF, ZDHHC14, PMEL, APLP1, OR2T4, HSPB8, CCDC183, STRN4, TRH, CTNNA3, KRTAP6-1, MRTFB, PRPF39, GABRR3, SLC52A1, KIF21A, PRKAR2B,
MYBPC3, EFNA4, TCF15, FAM110A, UNG, NR2E3, PPDPFL, KREMEN1, SSR4, KRT20, SORT1, AP2S1, NFATC4, PTRH1, LEPR, NUDT6, NKX2-8, ALG1L1P, CORO7-PAM16, ENC1, ZNF2, TEX48, LINC03041, FABP3, FAM86B1,
CHRNA6, SPMIP2, RNASEH2C, BBS10, TSPOAP1, PLAG1, TLR10, UGT3A1, TMED10, STK17A, CAPN3, OR52I1, POFUT1, ZNF518A, TTI1, SGF29, ASNSD1, CNRIP1, ZNF571, HCN2, RP1L1, HCFC2, TSFM, PCDH10, MYO1A,
PF4V1, GLT1D1, CSTB, TAFA1, DDX55, SAMD12, DDC, TRAPPC3, DCAF12L2, KLK8, SULT6B1, KIF15, MYADML2, SYNGAP1, NR4A3, BCAS3, COL5A2, RPRD1B, OR5V1, NMBR, ARID3C, SLCO3A1, SCN4A, EXOSC9, EDRF1,
ESR2, UQCC4, FSTL3, TWIST1, IGHV3-7, NHLRC3, SFI1, GASK1B, HSD17B7, TAF15, SON, SPAG4, MYRFL, AIG1, HBZ, SLC25A28, DCLK1, NDUFA3, LRRC8C, RUFY3, MIB1, EDEM2, EXOSC10, CD5, MCEMP1,
BCKDK, DYNC2H1, TMBIM6, CDKL1, GPHB5, RNF41, NFE2L1, EPHX4, CREB3L4, CHKA, SNX7, CHMP5, IGHV1-46, OR2B6, ELAVL4, IFIT2, BAIAP3, RIDA, PGS1, NAGA, CFAP65, RERE, UBE2A, CCDC144A, SLC19A4P,
DMTN, MAZ, SLC25A38, POU5F1B, STT3A, PHC1, DOCK3, SMCP, ZNF197, FSCN3, SNRNP27, OGDH, AIF1, C6orf120, PRUNE1, POMGNT2, TRAV3, JAM3, C2orf68, RNF141, ACSM4, LEFTY1, MED7, KATNAL1, SKIL,
TEPSIN, PTDSS2, TPST1, PPP2R5A, BMAL2, POLE, NFKB1, DENND6A, FBN2, PLPPR5, APOL1, RSPH9, RTRAF, CSF2RB, KCNA4, CREM, IFT22, COL4A1, SLC3A1, TSPAN3, BLVRB, IARS1, POLR2E, KRABD1, SLC44A4,
PRR18, NPM2, RBP1, GARNL3, DOK7, CDCA7, CAMP, MOB3B, PRB2, BTF3, XRCC5, TNIK, ZNF615, COG3, POLA2, SAMD15, CHRNB4, IFNA2, ATG13, SSBP1, ALDH9A1, TRAJ54, SLC27A5, YIF1B, ASGR1,
LHPP, IGHV1-3, CAND1, IGLV5-37, ASH1L, ETFA, PLEKHO1, DMXL1, CLDN2, JAG1, TRBV3-1, IGHG1, FXN, PITX2, RCAN2, CRYBA1, SCML4, TRAPPC10, CD151, PLCB1, FOS, PCDHA8, SEC22B, SEC31B, CCNK,
GPR183, PLK5, CROT, OR56A3, CFAP99, TCEANC2, BLNK, PINLYP, C21orf58, SH3BP5L, WDR48, ADGRE1, LGALS12, ENTPD7, RIC3, ZNF764, ORAI3, FKBP3, SLC7A11, KRTAP21-3, ZNF793, CIB2, CHCT1, PLA2G2F, PKD1L3,
ERH, DHX32, DEGS2, SH3RF1, TRIM77, ZCCHC8, MKKS, CDC42BPA, CDH22, XAB2, CSNK1D, LINC03040, MBOAT2, HPX, CLCN5, SURF4, POU2F2, PPFIA2, PHKG1, B3GLCT, RBM4, HOXA4, CNOT2, PLA2G1B, UGT1A9,
CCDC40, CBLB, TUBA1C, FBXL17, CHST2, METTL24, VDAC1, UBQLN2, BRAF, TMEM53, SEC11A, TRBV7-9, ARHGEF33, ADGRG4, B4GALNT4, HES6, EEF1AKMT4, ADAM29, TAF11, OR2A4, TTLL9, DNAJC19, NDRG4, ATXN2L, AICDA,
NEMP1, RBPMS, ZNF808, ATP2C2, OR8H2, AKR1D1, CFAP298, PNOC, EREG, GHRHR, PRKAG2, COMMD1, UNC5A, ALPI, ZBTB3, IGHV5-51, BPIFC, DOP1B, TECPR1, PHTF2, P3R3URF, RAB33B, DUOXA2, CARNS1, UGT1A1,
KIF1A, MORN3, TRIM16L, RPS24, B4GALT2, CAPS2, ACTN1, MPV17L2, CASP7, ZNF671, KIF5C, KRT37, TMEM107, ZNF586, BCLAF1, ZNF273, MINDY4, IKZF3, PLA2G3, MPZL1, MRPS7, ARHGEF10L, CNTN6, RIPOR3, EN1,
PTX4, BYSL, KLHL12, LMX1B, SMAD5, ORM2, LRRC37A, BMPR1B, GFER, TVP23B, BTD, ZSCAN26, FBXL5, ZNF860, POLK, ODF4, CCDC157, CDK5R1, INHBE, CGRRF1, CSTL1, ZNF843, DPCD, DSP, SLC24A1,
LDAF1, ZNF653, ABHD14A, VRK2, CDKN2A, MAPK9, P2RX1, ABHD17C, PDCL3, SLITRK4, OR9A4, DDX20, RRP12, GGACT, ZNF263, NFS1, PJA1, PA2G4, RNF8, FAM81B, SLAMF8, WIPF2, KCNMA1, DNAH17, MLKL,
LGALS4, MTERF1, CFP, FAAH2, SLC6A8, LHFPL4, FER1L5, POLN, IPCEF1, IFRD1, CD226, RSKR, CYP11A1, POLR2K, COL3A1, RASL12, ZG16B, VIM, IL15, ZNF410, PNLIP, HSPB3, CDC7, CYB5D2, TEX2,
ZC3H10, SLC35E1, C13orf42, PDCD7, EVI5L, PIK3R2, CHP2, SLC12A4, HSD3B1, LYNX1, HTR2C, CCNA1, ETS2, SRSF8, NDUFV2, LNX1, FCGR2A, SHLD1, OSBP, PRODH2, ALDH7A1, EMC1, ZNG1F, AQP10, LSS,
TNFSF14, KCNK1, EGR3, ANGPTL8, EFCAB6, KRTAP17-1, ART4, SPACA9, SRARP, MYBL2, ATP13A3, PAWR, OTOF, KCNK18, GPR26, GNB1L, CPSF4L, LSM14B, ASXL2, NPEPPS, PPIL6, RD3L, SOCS6, HIF3A, BLVRA,
TBX19, IGLJ5, KMT5C, CNGA2, THEM4, UBE2B, EIF4G3, IGLJ6, GPR150, GFY, SINHCAF, FCSK, RAB3C, CEP295NL, POLR2D, FOXP1, GPX4, ZC2HC1A, NAAA, JAK2, KLHL21, ACADS, PRKN, SNW1, TUBG1,
INO80B, TRIM6, ANKRD13D, NSDHL, URI1, FAM13C, MEIKIN, ASB2, IKZF2, TRIM35, SPRY2, CDCP1, ZNF329, HIVEP1, SCO1, YAP1, EP400, TAF6, RAB3GAP2, CPPED1, DGKH, ZNF7, DNAH3, UBR7, MRPL49,
SLC66A3, TUFM, TPM1, REX1BD, ZDHHC16, TOR1AIP1, HMGCLL1, PLOD1, ELP4, MYO6, CRYBB2, ATRIP, TCIM, GLYR1, HR, MAGOH, CCDC106, N4BP3, FHIP1B, SFRP2, SRGAP2B, NCBP2, LPCAT2, MAT2A, SVIL,
YPEL1, OR56A1, RNF225, VDR, ARHGEF35, SLC34A2, AMBN, EPHA6, KNDC1, KCNA6, MEGF9, GNAS, LEMD1, EIF2B2, ZDHHC11B, DEFB114, OTUD5, PDCL, OR8B8, ZNHIT6, ABCB4, KRT83, GOPC, SACK1G, ZNF700,
SLC44A2, SPDYE4, PDE7A, ZNF229, ZNF497, CYP4A22, FBXW7, TRAJ59, ITPRIP, INHA, ACD, KCNS2, LY6H, BATF2, GGA3, ARL8A, CCDC15, CWC25, XAGE2, USO1, DAPP1, ZFYVE26, SMIM5, TRIM38, DEFB110,
PPP1CA, HDIP1, PPP1R11, SORBS3, IGHV3-74, IP6K3, TMEM121B, HPSE, ZNF337, ZFP37, ACKR4, PACC1, UPF3A, CPOX, MAGEC3, GNRH2, DNAAF11, ANO6, ARMC3, IGFL2, PRRG4, RAP2C, CEP15, MED4, TLNRD1,
PAX1, EMID1, SOX11, TESK2, CETN3, SLC2A1, SASH1, KLHL5, PCDHGA12, ATP5MC1, PISD, IL33R, IGHV2-5, IGHV3-21, FLOT1, ATP7A, C10orf120, SLC35C1, ENDOU, FGF14, PELI2, CLEC7A, PTCH1, NBPF4, BEND5,
EIF4A1, FEV, PAMR1, GSTK1, BACE2, UGT2A3, WDR41, PSAPL1, FBXO48, FHOD1, ZFP2, SWAP70, RTKN, ARHGEF2, KRT13, PTPRH, SLC9A8, RPS25, FABP4, DNAJC14, LRRC30, NSUN3, TMEM182, ASB16, TUBGCP6,
CES1, CARF, MBTPS1, SFXN3, RPS27L, TNFRSF21, GAS2L2, DNAJC11, KICS2, PACS2, NMS, FANCC, SLC16A1, CHSY1, CLPSL1, C17orf75, ADH4, CEACAM8, ASXL3, UBA1, LYRM2, NUDT19, PNCK, BRMS1, TRBV30,
TRDJ3, ARHGAP26, BPIFB1, IGFBP5, MTPN, UTS2B, ZNF551, ATP6V0A1, TMEM259, RGS12, PRADC1, KPNA7, SLC6A19, AUTS2, ZNF543, SLC35D2, ZNF157, SIKE1, PTAR1, PIRT, PHF1, SLC35E2B, PBX2, RNF44, XRCC2,
UBE3D, DLX6, BUD13, EIF3A, PAQR7, FAM181A, SLC6A3, IGLV3-21, TRBV20OR9-2, GZMM, GATA6, ESYT2, EPHA5, SLC39A4, UHRF2, TXNDC11, MRPL30, GLT8D2, FOXP3, PIANP, EBF2, PDILT, LIAS, TGIF1, KIF6,
CCDC138, PDSS1, CD248, SRPK3, TNFRSF10C, CNNM2, SLC25A33, WDR45, CCNB1IP1, CCPG1, VWF, KIAA1210, TRAM1L1, KRTAP2-1, HLA-DOB, AHCY, GBA1, MRPS5, HADH, SYPL1, STK36, ZNF850, PDIA3, KANK3, MRPS33,
GMPR2, GABPB2, PPP1R3A, PRPF3, FERMT1, SRP9, BACE1, TRAJ13, OLFM1, PGM5, IGHG4, ADRA1A, TSPAN32, GNG3, PRR29, MACO1, KIF18B, EMP2, SLC25A22, GAST, EEIG2, QNG1, KMT2E, RASSF9, NHS,
MAJIN, CD40LG, CASP9, PRRT4, GMIP, HES7, NDRG1, PAPOLA, RBKS, CDAN1, SCGB2A2, SEMA3D, LRRC72, TRBV12-3, TNNT2, A3GALT2, ARHGEF28, FIGLA, BCL2L11, LONP1, CDC14B, KIF3C, MEF2A, ATP5MF, PIR,
HNRNPA3, GTF2IRD1, SPTLC1, OR2M7, OR8D2, OR10S1, NHERF2, FAM222B, G6PD, CATSPERG, TNS2, FLNA, MALSU1, TNFSF8, KRTAP5-11, AMTN, CPEB1, NOC2L, KRTAP20-4, WDR49, PAK1IP1, ACTB, ZNF697, ZNF112, DYNC1I1,
MRPL19, DNAJC28, LRRC43, KLLN, VWA7, FYTTD1, ZSCAN9, TRBJ1-5, PIF1, IFI30, M6PR, NAP1L4, QRSL1, SPART, SDC2, SPIRE2, KLHL17, NFIL3, CSKMT, RPL36AL, KIAA1143, TMEM91, PEX11G, SLC5A1, MAPK4,
IDE, TM4SF5, RIOK3, KCNMB2, SCRIB, ARMCX2, MCF2, SNX31, FSHB, MT-CO1, MUC13, PTPN6, NUCB1, ARL14, CHD2, PKHD1, RGS4, AARD, IL1RAPL2, MSI2, MFSD6, LYVE1, NUF2, YWHAQ, SNRK,
PLEKHA8, APOBEC2, GALK2, CRTAP, HPS1, CLIC3, AVPI1, ATAD1, TMCO5A, LSG1, HSF1, NKX1-1, LPP, EXT2, ZFR2, FUT6, CACNA1S, CALCB, PKD2L2, TMEM135, KLHL10, ERG, IGSF11, PRSS54, MKI67,
ABCA9, RUNX2, TMEM89, CLRN2, ENKUR, OR4N5, HORMAD1, CATSPERH, FGFR2, G3BP1, ACSL6, CALY, C15orf62, IGHV1-18, SRPX2, SLC22A16, TLR9, VCX3A, MTHFD2L, PCDHB4, PNRC1, JSRP1, CAV1, MTRNR2L11, ADRA2B,
C5AR1, ALDH3A2, PHKB, ACHE, POLR1F, CLP1, EXTL2, ABHD16B, NR1I2, TMCC2, RBM22, WFDC8, ZDHHC6, DPPA2, MCRIP2, PMM1, TNFSF12, LOXL2, SHOX, OR10H2, SCN1B, EXOC2, RFXAP, ZNF34, CYP2W1,
CAMTA2, NPIPB4, DNAJC17, RABAC1, ARRDC1, FSCB, DDI2, SLC12A8, TXN2, NWD1, GPR22, SLC6A9, TREH, EHMT1, SMCO3, DRC9, MARCHF11, TMEFF2, FBXO45, HMGB3, RNF20, IL22, EMP3, RGS13, KLK2,
ANKRD20A8P, LSM12, CGB3, IGHV7-81, CYP4F22, GPX5, RANBP17, ANKRD13C-DT, C9orf43, GREB1, GNAT1, MSH5, AURKB, WDR86, TRAPPC13, TRBV28, PLAC8L1, TRRAP, KRT6A, UBE2D3, DYNLRB1, TVP23C, KLK15, COMTD1, TUBB2B,
PRR11, NOL3, AARS2, CMBL, DYNLT4, ZNF570, ACOT4, DEFB133, CHD1L, ENPP7, ALKAL1, CRTC2, VPS13A, STMN4, TCL1A, NEMP2, LAGE3, ACIN1, KRT27, TRHR, VAMP7, KIAA1549, YWHAG, TUBG2, FNDC10,
PPM1B, MT1X, SLC16A13, RNF34, POLR3GL, PFDN4, SLITRK1, KIAA1217, PGAP4, VPS37C, TMPO, COA5, TMEM14C, ZHX1, FBXO21, BLTP3B, NEUROD4, PNN, METTL14, ARL4C, GAGE10, APOL2, ACVR2A, EXOSC3, FBXO32,
PSMG2, OLFM2, CFAP54, RELB, DIRAS3, IL23A, LRRC3, OR2Y1, ZNF558, CASKIN1, CCDC90B, SF3B1, JOSD1, SYNM, TMEM204, PDZD11, MCM9, PIK3C2B, KCNB1, PBX4, NALF2, KNTC1, LMX1A, KCND1, MTMR12,
ITPA, HCAR1, VWA1, DNAJB2, FAAH, RESP18, BCL7A, GABRQ, PTPN22, EMSY, IPO5, NOTCH2NLA, ANKRD52, RFWD3, P2RY10, ZNF189, UNCX, ZFYVE21, SLC25A52, SLC25A36, TNFRSF11A, PAFAH1B2, TECPR2, KIF4A, MAS1L,
TSSK3, ANKRD44, PCDHA7, HSPA2, SF3A1, NEBL, FFAR2, SDHB, BLMH, LIPT1, FADS6, GDF6, PTPN4, CLDND2, TLCD3B, SAMM50, MUC22, C5orf34, ABHD17A, HLX, ARID1B, TPGS2, SLC38A5, NLRP6, NINJ1,
RPAIN, CLU, MITF, MMP9, SSB, CDH8, ZNF18, SLC17A6, HOXB1, RAMAC, HAUS1, TMEM65, MIDN, CNTFR, SPAG17, SGK3, TMEM52B, LRRC56, RANBP3, USP21, LAPTM5, EPS8L1, TMEM203, CFAP97D2, MELK,
ACTL6A, SFXN1, SH3RF2, ANAPC2, LMOD3, C15orf40, NAT10, NTRK2, RPL9, C6orf163, APEX1, ADGRE2, P2RX4, SAA1, ELOVL3, E2F7, HRH2, POLR3F, SOWAHD, ANKRD36, AMPH, SNX15, TRAJ48, ZNF300, SLC71A2,
TRIM40, RIT2, ZNF239, CLEC4G, EPB41L1, ALG11, TSPEAR, ARHGAP5, RFC3, ACTG1, MAP2K5, CLPS, NCMAP, SIK3, TMEM61, PARG, PCK2, GABRR2, TSPYL5, UBA7, ZNF98, ZC3HC1, LRIT1, PPP1R1A, EIF1B,
UTP3, DMP1, SLC9D1, OR6V1, C1orf146, SLC68A1, BOD1, MYH11, ANXA5, FBXL18, HUS1, ESRRG, PBX1, TUBA3C, MAN2A1, SLC39A14, CFAP97D1, KIR3DL3, HOXC8, ANKS6, TAFA5, TBC1D28, SMIM17, HIPK3, TMEM191B,
AP1G2, SLC38A8, NECAB3, SAP30L, C4orf46, ZYG11A, IL2RA, GLO1, DUSP6, USPL1, IGHA1, ATG10, BEX4, UGDH, TMEM167A, RHOG, PDIA2, ZBTB7B, WASHC5, MAP2K6, RIOX2, BPIFA2, URB1, CSRNP1, IFI35,
PHF10, MUC5AC, EXD2, UCK2, CFB, MPC1L, LMBRD1, NRAS, WDR3, CRYBA2, TEAD2, RLN1, TUFT1, RIN2, DNM1, FOLR2, PGAP1, NDUFA2, STX1B, XKR4, GLIS2, SPATA45, UFD1, ITGAE, SYT14,
TRIM49D1, BCOR, SF3B4, CCDC12, TRAJ16, PPARG, RPGRIP1L, CCDC57, NR4A1, TBC1D17, DENND4A, FKBP15, CHRD, APOL4, RNF6, CCDC112, RPL41, CACNB4, TLE3, SLC6A18, INA, SNAPC5, LCE2A, DCHS1, DRC3,
STARD10, CIAO2B, ANXA3, GSK3B, NXPE2, ZNF70, MRPL42, ADAMTS15, SEPTIN4, SUV39H1, TRAV36DV7, DEFB126, FNDC8, ACP4, NEDD4, XTBD1, SYTL3, POPDC3, HS3ST4, EPB41L4B, MAP7D3, GLT6D1, GPRIN1, MS4A13, ITIH1,
PHLDB1, ARHGAP39, FGF11, RALB, RFX1, ADD3, TRBV7-4, HOXA7, BTBD18, BSDC1, NKX2-5, ABCA6, COX20, ZNF77, ASIC2, FGF16, PTCD3, EID1, H2AC18, DHDH, SKOR1, PHB2, TMSB4X, RPL10A, SERPINA11,
CST2, FAM47E, PTPN13, CCDC33, SYT13, IGHV3-73, CDX2, PDE6H, HTR5A, PLA2G4C, CCDC194, FAM120A, AOX1, SORBS1, C6orf136, GLYATL1, MED18, SZRD1, NUP37, PTPN9, THUMPD1, MPV17L, YWHAZ, RTP4, PEX13,
DDB2, CHCHD5, GRIA4, GSDME, NXPE1, TAL2, WNT16, NFATC2IP, SULT1A2, ARHGDIB, RPS6KC1, PPP3R1, CRACR2A, MARK2, CCDC154, ZMYND15, SETD4, MTA2, PPM1J, SMARCD1, ACOX2, NLN, KLHL4, ZNF630, GCNA,
SPATA13, APPBP2, RSRC1, TCP11, OR10C1, NOTCH2, RAB17, STC2, GRIN2B, PROKR2, CPNE6, TEDC1, IGHV3-49, ASS1, SELENON, MARCKS, MYCBP2, CEMP1, ITPRIPL2, KRTDAP, SS18, EIF4E1B, ZSWIM7, TEX46, ADCY1,
SETD1B, ZNF584, B4GALT3, PRKCG, RPS16, CCN1, RBBP4, C2CD5, CUL1, HAUS7, APTX, LRRC37B, PSMB4, TRAV39, UBAP1, AFG3L2, ZNF354B, BCAM, DSG1, SRSF11, MGA, SLC2A9, NAPRT, POLDIP3, DOCK7,
TRBV7-7, CISD3, HNRNPA1, NAA25, SEC61G, CPT1A, CEACAM16, TRPC4, ATP1A1, DPYD, TCEA1, SPESP1, DOK1, GPAM, SLC36A2, PEX14, PARP11, ARRDC5, ZNF607, NANOS3, MRPL28, JHY, KISS1R, SKIC2, PAQR9,
NOG, SUCLG1, ARHGAP30, BICD1, RND3, HMGN5, ROM1, LRRC74A, MGAM, GTPBP3, TMIGD3, PPP6C, USP9X, TSEN34, CHAMP1, HTR2B, CATSPER4, RAPGEF2, GSTM1, ZNF341, KHDC3L, PCCB, METTL17, SYTL2, FAM50A,
CCT6B, PEX5L, FAS, PARP1, HLA-F, CPEB4, TFR2, LYPD4, ERVFRD-1, KCNK3, SPRR2E, CHRNA5, NT5C1B-RDH14, RUNDC1, HMMR, FARS2, ACTR3, STARD8, CACNB3, IGSF9B, RAB7A, USP6, CER1, MS4A4A, PRKCH,
DNAI7, RAET1E, ITGA3, LY6G6C, TMEM134, ANXA7, NEK6, AKAP11, SEZ6L, UFSP2, IGKV1-12, TRUB2, ZNF267, SERPIND1, POLR1D, BOLA1, RAB26, WNT10B, RPSA, GPR33, TMX2, GOLGA7, GAB3, TPRX1, RPL3L,
DDX46, RCN2, GALNT3, GSPT1, DHRS3, FUT2, FBXO43, TMEM190, PI4K2A, TM6SF2, VAMP1, SRI, TRIM66, ADGRF5, LYLDT1, DGLUCY, LAT, SCOC, TBC1D13, C2orf42, XIRP1, PI4K2B, ZIC5, ATP12A, SIGLEC9,
SCAMP4, CBLL1, DTWD1, AFF4, SAXO5, NOP9, RAB28, DGKE, SESN2, WDR44, PLD5, SHISA2, MICAL1, ATG9A, VRTN, ZNF454, YIPF4, OR1F1, TGFA, RMND1, EHD1, TRIM47, EVPLL, TYRO3, TRBJ2-2,
PPIL2, WFDC9, PTTG1, PFKP, PRM3, PALS1, TRIT1, YTHDC2, CLDN25, CD3E, RRP9, EVC, AEN, TRIML1, PIK3IP1, PANX1, HTR6, PPP2R5B, KAT8, SKOR2, POFUT3, IGHD3-10, TTL, NCKAP5, NUDCD3,
DENND1C, SPIN2B, PRPS1, RBP3, FAR2, HDAC3, KIF2A, LGALS7, SLC29A1, KLHDC8A, RFC2, KRT72, NRIP2, CUZD1, SLC18B1, WIZ, GRSF1, GFRA3, TMEM95, ZNF57, AP5B1, SUMO1, CHST10, CATSPERZ, NCOA5,
RBM8A, ANO4, CCDC38, RAPGEF3, CRKL, AFTPH, TRIM37, MS4A10, RPGRIP1, GNS, C5orf22, KRT33B, MFN2, ADAMTS2, ANXA2R, DMAC2, KDM4A, OTOP3, TSPYL4, PPP4R4, ZNF488, KIAA1671, OR51I2, MFAP3, CFAP100,
ZMIZ2, PLLP, EIF3D, KCTD19, DVL3, ZNF527, CGGBP1, MALRD1, NANOS2, MLIP, POGLUT2, CC2D2A, DCAF4L1, LOXL1, ARHGAP23, AGGF1, ZNF227, SOX3, TMEM116, KSR1, EDEM3, MAST4, UGT2B15, BMP5, P4HA3,
TRMT1L, SERTAD1, STMND1, ZC3HAV1L, PARVB, KMT2C, IFIT1, IGLV1-44, BCR, NPHP4, RBBP6, TMTC1, CRTAC1, C2CD4A, TADA3, TESC, MORC4, ZNF431, ROBO2, FZD2, SIRT3, CD52, NAMPT, MED15, TMED2,
GATA3, PLEKHG6, IGHV3OR15-7, ALKBH3, SERPINE2, HAUS2, RPL17-C18orf32, ADGRB1, FAM156A, RPL32, ZNF682, NTF4, GABARAPL2, TUBB8, EDNRA, MLXIPL, PRR15L, SYNDIG1, SEC16B, USP16, DLG1, HTRA3, ATP6V0E1, FBXW4, PSMA5
